# ribosomal small subunit binding

Organism: Aspergillus nidulans FGSC A4
Source: Gene Ontology annotations
Aspect: molecular function
Evidence codes: IBA biological aspect of ancestor

Binding to a small ribosomal subunit.

Genes annotated directly: enables, IBA (4):
- ANIA_01256 (Fe-S cluster-binding ribosome biosynthesis protein)
- ANIA_04742 (translation initiation factor eIF1)
- ANIA_07350 (translation initiation factor 4B)
- tma22 (putative RNA binding protein Tma22)

Identifier: GO:0043024
Parent terms: is a ribosome binding
